MITF (melanocyte inducing transcription factor)
Homo sapiens, ChEA3 tissue library, circulatory

Content: genes co-expressed with the factor in samples of this tissue

Co-expressed genes (300):
HIPK3 PPM1L MPPED2 NDRG2 PDE7A PDE4DIP PGM5 ATP1A2 KLHL24 SPATA6 ACOT11 ASAH1 PLEKHA5 DPY19L2 SLC25A27 RBFOX1 C8orf34 ZNF91 TRDN PPM1A BCO2 PLCXD3 RRAGD OBSCN TLCD4
ZNF44 RP11-415I12.2 ESRRG DLG2 CORIN CASQ2 MAOB ANK2 SRL TGFBR3 LDB3 MLYCD SSBP2 RABGAP1L DRC8 LRRTM2 MB CECR7 GRIA1 ARHGAP26 INPP4B AKAP19 ZNF154 PPARGC1B DPY19L2P1
TNNT2 PPP1R12B TMEM116 MCF2L CERS6 SOX5 MUC20 CCDC141 KLHL31 CDKL5 SGCD ANO5 KCNQ1 NEBL ZNF471 CPEB4 UBR3 DPY19L2P2 FABP3 AKAP13 ABCC9 NHLRC2 SMPX CBLB TTN
MYOM3 RCOR3 FPGT-TNNI3K CD180 SORBS1 RYR2 RGS6 AC024560.3 RAB21 SLC27A6 ERBB4 STOX2 TAC4 ZNF529 PRKAA2 ADPRHL1 RP11-56H7.2 IGSF9B PGAM2 HEYL KANSL1L DMD CCDC122 CCDC83 LARGE1
PIP5K1B MTRFR MYBPC3 SLC8A1 ARHGAP10 PCDHA4 CCDC30 ATP8A2P2 TRPM7 GALNT17 SOX6 CAPS2 VNN3P CTNNA3 L3MBTL4 PRDM5 EPHX2 ADCY5 WNK2 ZNF615 ARHGAP5 ANKLE1 STK33 PKD1L2 CACNB2
TDRD3 TRAPPC3L SPTB ZC3H6 SLC5A1 STK3 DCUN1D2 ST8SIA5 CACNA1C EBF1 RGSL1 ADAMTS5 SPEF2 WI2-1896O14.1 ACSS3 SLMAP F8 CYP46A1 CLN5 MEF2A GFRA1 NXNL2 RNPC3 NOPCHAP1 CARINH
DES ATP9B KIF1A KCNJ5 SHPRH TRMT9B TRIM55 MSI2 RETREG1 HSPB3 PLN PPP1R9A PIK3R1 SZT2 NCOA2 CYB5R5 POU5F2 PDZD2 GPR17 ZBTB44 GAB1 PLIN5 ZDHHC15 ACTN2 ICA1L
HTRA4 RPAP2 FGF13 FITM2 RASEF CYP2J2 CFAP69 REEP1 ATP10B ASB4 RGMA ZNF844 CCDC171 NMRK2 ZNF106 UBN2 ADCY1 SPTLC3 ENPEP USP13 TPRXL TFDP2 LECT2 N4BP2L2 TEX9
CDK18 KLF9 TPH2 ZNF441 CASZ1 DDHD1 ITGA9 SPARCL1 FAM228B ZNF480 ZSCAN30 ZNF546 A2M ZNF37A NUDT16L2P UNC45B SRD5A1 LCLAT1 DSC2 SETDB2 KCNT2 CYP4F11 LRRTM3 CHRNA2 DTNA
RP11-453N18.1 L2HGDH FOXN3 CCDC169 POTEC RHEBP3 PFKFB2 SORCS1 FGGY ZNF445 EPPIN RP4-809F4.1 ADAM32 C4BPB CCDC144BP CCDC160 BLOC1S6 KCNV1 SCART1 OPHN1 PKP2 KIAA0825 GALR1 COBL ASPG
GPRASP1 FAM47E EFHC1 CTD-2554C21.2 MLIP USP2 AP002962.1 TUT4 PARM1 GABPB2 KCNIP2 KAT6B EFCAB13 CNTNAP2 HTN1 CCDC125 ZNF141 ACTC1 PTGR2 ABCA6 XRCC2 ZNF780B C10orf71 SORBS2 ASH1L
GARNL3 MKLN1 RP11-203L2.3 ZNF638 DAPK2 CH17-472G23.4 INTU LRRFIP2 BEST3 RP11-65E10.1 UTS2B COQ8A ELF2 ABAT MYL3 TMEM182 OLA1P3 ZC3H11D BMP5 SPATA6L RP11-701H24.9 RP11-108A14.2 GPX3 MTND1P21 TNNI1
